Relations of Homo sapiens CNTNAP2 in curated interaction databases, through Pathway Commons

CNTNAP2 interacts with ATF2 (BIND) [PMID 15546613]; CANX (IntAct/BioGRID) [PMID 22872700]; CASK (IntAct/BioGRID/HPRD) [PMID 12093160]; CNTN1 (IntAct) [PMID 26721881]; CNTN2 (BioGRID/HPRD) [PMID 12975355, 28533267]; CPE (BioGRID) [PMID 19166515]; CTR9 (IntAct/BioGRID/HPRD) [PMID 12421765]; DLG4 (BioGRID) [PMID 12438413]; E2F1 (BIND) [PMID 11799067]; E2F4 (BIND) [PMID 11799067, 15525513, 15782160]; EPB41L3 (BioGRID/HPRD) [PMID 12542678]; FLI1 (BIND) [PMID 15735734]; GCM1 (BIND) [PMID 15864327]; GORASP2 (IntAct/BioGRID) [PMID 32296183]; HNF1A (BIND) [PMID 14988562]; HSPA5 (IntAct) [PMID 22872700]; IQCB1 (IntAct/BioGRID) [PMID 21565611]; JUN (BIND) [PMID 15546613]; KCNA1 (HPRD) [PMID 10624965]; KCNA2 (BioGRID/HPRD) [PMID 10624965, 12438413]; KCNAB2 (HPRD) [PMID 10624965]; KMT2A (BIND) [PMID 15960974]; LRRC31 (BioGRID) [PMID 33005030]; MACF1 (IntAct/BioGRID/HPRD) [PMID 12421765]; MAPT (IntAct) [PMID 35063084].
CNTNAP2 interacts with MEOX2 (IntAct/BioGRID) [PMID 24722188, 25416956]; MPP2 (BioGRID) [PMID 28533267]; PDIA3 (IntAct) [PMID 22872700]; POLR2A (BIND) [PMID 15899964]; POLR2G (IntAct/BioGRID) [PMID 32296183]; RBL2 (BIND) [PMID 15525513]; SIM2 (BIND) [PMID 11782478]; SUZ12 (BIND) [PMID 15225548]; TAF1 (BIND) [PMID 15899964]; ZMIZ1 (IntAct/BioGRID/HPRD) [PMID 12421765].